TNK1 (tyrosine kinase non receptor 1)
Homo sapiens, KEA3, The Kinase Library library

Content: substrates predicted from peptide-array kinase motifs

Predicted substrates (84):
- SNRNP70 (small nuclear ribonucleoprotein U1 subunit 70)
- PADI2 (peptidyl arginine deiminase 2)
- WIPF2 (WAS/WASL interacting protein family member 2)
- LARP1 (La ribonucleoprotein 1, translational regulator)
- USP54 (ubiquitin specific peptidase 54)
- TUBB4B (tubulin beta 4B class IVb)
- H3C11 (H3 clustered histone 11)
- SCAF1 (SR-related CTD associated factor 1)
- H3C8 (H3 clustered histone 8)
- SCAMP3 (secretory carrier membrane protein 3)
- BLVRA (biliverdin reductase A)
- PTPN6 (protein tyrosine phosphatase non-receptor type 6)
- ATP7A (ATPase copper transporting alpha)
- YBX1 (Y-box binding protein 1)
- EGFR (epidermal growth factor receptor)
- PTPN1 (protein tyrosine phosphatase non-receptor type 1)
- ERBB3 (erb-b2 receptor tyrosine kinase 3)
- GRAMD4 (GRAM domain containing 4)
- H3C7 (H3 clustered histone 7)
- PTPRS (protein tyrosine phosphatase receptor type S)
- TUBB (tubulin beta class I)
- PRRC2C (proline rich coiled-coil 2C)
- PLPPR4 (phospholipid phosphatase related 4)
- SRSF9 (serine and arginine rich splicing factor 9)
- FGFR1 (fibroblast growth factor receptor 1)
- FLT4 (fms related receptor tyrosine kinase 4)
- MGP (matrix Gla protein)
- ABI2 (abl interactor 2)
- FCHO1 (FCH and mu domain containing endocytic adaptor 1)
- NDUFB10 (NADH:ubiquinone oxidoreductase subunit B10)
- GSE1 (Gse1 coiled-coil protein)
- TRA2A (transformer 2 alpha homolog)
- ERBB4 (erb-b2 receptor tyrosine kinase 4)
- TMEM268 (transmembrane protein 268)
- JUNB (JunB proto-oncogene, AP-1 transcription factor subunit)
- FRMD4B (FERM domain containing 4B)
- CCDC88A (coiled-coil and HOOK domain protein 88A)
- PDGFRB (platelet derived growth factor receptor beta)
- PTPN11 (protein tyrosine phosphatase non-receptor type 11)
- POLR1G (RNA polymerase I subunit G)
- ORAI1 (ORAI calcium release-activated calcium modulator 1)
- HDAC2 (histone deacetylase 2)
- DLG3 (discs large MAGUK scaffold protein 3)
- PTPRF (protein tyrosine phosphatase receptor type F)
- TNK1 (tyrosine kinase non receptor 1)
- TUBB4A (tubulin beta 4A class IVa)
- H3C4 (H3 clustered histone 4)
- H3C6 (H3 clustered histone 6)
- PTPRD (protein tyrosine phosphatase receptor type D)
- RBM39 (RNA binding motif protein 39)
- AXL (AXL receptor tyrosine kinase)
- H3C1 (H3 clustered histone 1)
- CA3 (carbonic anhydrase 3)
- RACK1 (receptor for activated C kinase 1)
- RAPH1 (Ras association (RalGDS/AF-6) and pleckstrin homology domains 1)
- PJA2 (praja ring finger ubiquitin ligase 2)
- CD28 (CD28 molecule)
- PSMA8 (proteasome 20S subunit alpha 8)
- AFAP1L2 (actin filament associated protein 1 like 2)
- CRYBG3 (crystallin beta-gamma domain containing 3)
- RBBP6 (RB binding protein 6, ubiquitin ligase)
- NAV1 (neuron navigator 1)
- WWP2 (WW domain containing E3 ubiquitin protein ligase 2)
- RPL15 (ribosomal protein L15)
- H3C10 (H3 clustered histone 10)
- DDX17 (DEAD-box helicase 17)
- G6PD (glucose-6-phosphate dehydrogenase)
- OTUD7B (OTU deubiquitinase 7B)
- PSMA7 (proteasome 20S subunit alpha 7)
- HOXA10 (homeobox A10)
- PTEN (phosphatase and tensin homolog)
- PPP1CA (protein phosphatase 1 catalytic subunit alpha)
- LAT2 (linker for activation of T cells family member 2)
- GJA1 (gap junction protein alpha 1)
- ANKLE2 (ankyrin repeat and LEM domain containing 2)
- CDC42BPB (CDC42 binding protein kinase beta)
- GIT1 (GIT ArfGAP 1)
- H3C3 (H3 clustered histone 3)
- ARFGAP1 (ARF GTPase activating protein 1)
- NAXE (NAD(P)HX epimerase)
- CSF1R (colony stimulating factor 1 receptor)
- H3C2 (H3 clustered histone 2)
- STAT2 (signal transducer and activator of transcription 2)
- H3C12 (H3 clustered histone 12)
